Organism: Homo sapiens
Source: Enrichr library TISSUES Curated 2025 (part 2 of 2)
Set type: genes or proteins expressed in a tissue or cell type
Resource: https://tissues.jensenlab.org/Search

Genes, continued:
DEFB132, DCAF12, LOC102724428, ABCC10, MRPL51, PPP1R2, METTL23, TEDC2, MEMO1, CDC20B, ARSA, TMEM217, SUFU, SLC19A1, SETX, DEFB108B, RHPN2, CCDC170, RPS10, DNAH12, HSD17B3, DARS2, AK4, RSBN1, SMARCC1,
TSC22D1, ZMYND15, PM20D1, LYPLA2, DNTTIP2, PRKACG, L1TD1, DOCK8, NME9, NKIRAS2, SLC31A1, SLC27A3, HEATR5A, LUZP1, VPS35, KDM5A, RBL2, TEX28, GNG11, MIA3, PAXIP1, KRR1, TMPRSS12, PLEKHJ1, EXO1,
PELI2, JUN, SLC30A4, KAT2A, SLCO6A1, PDGFD, MRTO4, DMRTC1, MTA3, PCIF1, BANF2, MOB3B, ADH1B, BMP8B, SNW1, KIZ, ODAD3, LMLN, SPEM2, CDIPT, SBNO2, TPM4, ZFAND4, YTHDF2, TTI1,
VIM, SLPI, RNF123, MDM4, TTC29, DNAAF1, BARHL1, ZNF595, SLC25A31, IGFBP7, SENP1, SLC66A2, RCC1, NUP160, PRRC1, CIART, CDCA3, FRAT1, ARHGAP42, SYNJ2, LPCAT4, ST13, MTPAP, PABPC3, SNTA1,
ECT2, SLC38A9, SLC25A39, KLHDC10, SPAG5, CCT6B, METTL13, ZNF443, ATG4A, DDX11, SHMT1, CTNS, FRMD4B, ZNF610, ETV2, PIGU, MRM1, PDHA2, DNMT3B, MRAS, MORC4, MICAL2, GTF2IRD2B, USP12, CTAGE6,
ALKBH6, DNAJC27, VIRMA, H2AC1, RFX6, GNRHR, FAIM, SOD2, KMT5A, DHX57, FAT2, MAPKBP1, BRSK1, RNF141, RNPC3, NSUN4, FANCE, SPATA1, ATAD2, ZNF513, NR4A2, CASP4, SGMS2, PEX12, SSX2B,
XPO7, RMP64, ACTR1A, MKLN1, USP1, SUPT6H, HAT1, RNFT2, DDHD1, FNBP4, ATP5PO, GNA12, SLC40A1, DYNLRB2, NBR1, PDCD6IP, MBNL3, SOS1, FLACC1, SDF2L1, MAGEB10, SV2B, PROKR1, TCP11X2, GPATCH8,
PAQR3, DCAF8L1, ST8SIA6, SWT1, PIGB, NEK5, OR4D1, PRKCH, STK40, DAND5, TPCN2, PPEF1, CDC25B, USP38, STX2, SPATA7, ZNF415, P3H1, HOMEZ, SYT16, HERPUD2, RBBP5, ZNF726, RNF19A, CCDC13,
DZIP3, NEFH, RADIL, ACRV1, ZBTB47, SPDYE2, TRIM39, DOCK11, CFAP210, LIN9, AK9, MMP2, TBC1D22A, RECQL5, HSFY1, FAR2, PRDM4, DAZ3, RPL26, SAMD14, DDHD2, GET4, PRAME, HAUS1, SCARF1,
ZBTB8B, PCDHGA11, AK1, TBL2, GTPBP4, FYCO1, TASOR, CDC42EP4, LYPD4, TFG, TOPAZ1, ADGRF4, INCA1, PRPF31, GNA13, AMHR2, NUP210, AMOTL1, NAPB, ZNF439, AMPD3, CRAMP1, COQ5, NUF2, SSR2,
TP53RK, ZWILCH, SUCLA2, ERCC2, PRSS58, FOXP1, SMPD1, RNF148, GK3, CLASP1, HSPH1, GGA3, NELFE, DNAAF11, MAMSTR, DRC5, TTC39C, MORC2, CGREF1, NUP107, MBOAT2, ZHX3, DPT, EPRS1, POLR2A,
OR52N5, TPD52L3, ADPRM, RNASE7, PDE8B, VRK2, PPP1R42, PHB1, CDK19, SRSF2, TPTE, GPRC5D, SCNN1D, KIF4A, SIRT2, C2CD3, SMC4, GRK2, ARFGAP3, CLMN, VCPIP1, PAIP2, SLC7A7, POLK, WDR62,
RAB11FIP4, UBR3, SEPTIN9, ABCA5, SENP6, ORC3, RGS19, ERLIN2, PRKCI, XKR3, IL15, ANO1, SPMIP9, REV3L, ZNF140, TAC1, UNC80, PTK2B, KIF18B, GINM1, CBLL2, LANCL2, GUCD1, PSG3, ACTRT1,
SLC16A7, MEA1, CDCA2, DLGAP1, NDUFAF3, DNAH3, KCNMA1, TAPT1, CLPX, TOPBP1, DPEP2, BUB3, JPT2, SMARCE1, ADARB1, SLC25A21, SKAP2, PRKCA, UFL1, ZC3H13, SYCE2, ERGIC1, DRC1, INSL3, CALCOCO1,
LARP1B, FNDC3A, MYCBP, ACSL1, WDR93, PSMD2, ZGRF1, ATP6V1E2, DCP1B, TMEM161B, DCAF15, SLC25A33, CDH15, OR52K1, CEP41, SELENOW, SERPINA5, SPOCK1, SPATA22, VRK3, LRRC43, KIF2B, CEP295NL, SCEL, PRSS50,
WIPI2, RNF146, FMO5, TTBK2, SARS1, MRPS5, CLCN2, MORN5, MORC1, UBE2D3, YPEL1, GPR137, TMEM234, PITRM1, UFSP1, RPS6KL1, UBQLN3, ZNF678, RFX4, ANHX, SUCO, SRRM2, SETD2, SPATA16, GLIS3,
METTL4, TTC23L, OR7A5, STK36, CABIN1, MSH4, SIN3A, RALGPS2, SNX31, DNAJB1, RBL1, ESR2, LYZL4, NCOA6, ERN1, CXCL16, RANBP9, ARHGAP45, PIGO, TRIM49, OR9A2, SYCE3, INTS3, CABYR, PPP1R36,
INTS2, PCM1, EEF1E1, HSPA1L, DNAJB14, SNN, ARHGAP19, PRKG1, TEX11, DIPK1C, GCLC, ZNF474, ANKRD13A, TTLL9, TADA2A, PROK2, ADCY5, PNMA1, ZC3HAV1L, UBE3A, OR5H1, MEGF11, SS18L1, NFYA, IPO11,
NUP98, B3GALNT2, ZNF510, USP44, SIPA1L2, TMC1, NUB1, SLC39A13, ATG4C, ANP32B, PAXBP1, RASGEF1C, MAGED1, USO1, MOSPD2, UBXN11, NUP85, ACTL7A, KIF2A, BIRC2, KAT5, MAGEB2, IL12RB1, OSBP2, FMNL3,
IFFO1, SYNE1, CTTN, BCAR1, ARID4B, KLHL11, SSPN, TTC21B, SERPINB6, PDE9A, STIP1, CATSPERE, ASAP3, DENND5B, GOSR1, NSRP1, WDR75, ASXL3, PXDNL, DAZ2, PIP5K1B, DNAJC30, STX4, CNOT10, DEFB125,
ART3, PRM2, MCU, NEGR1, EEF1G, MYOM3, RBX1, ACE2, FBXO33, CFAP46, FAM209A, WDR35, SLC4A9, STPG4, MMAB, PACSIN2, TDRD5, CIAPIN1, SSUH2, NEDD4, MYCBPAP, AJUBA, MRGPRX3, PRDX3, CHAMP1,
REEP1, IL37, TCP10L, LOXHD1, TOP1MT, ZNF383, TEX12, ABHD12, ZPBP, RAB28, ZPLD1, FARSA, TTLL13, ZNF334, RAB5B, DYNLT1, INPP5F, GAS1, DNAJC16, SUPV3L1, RAD21, ZNF705A, TSPYL1, SPO11, MYEF2,
KLHDC3, RAD54L, ARL8B, CHURC1-FNTB, OR1C1, SPDYE3, ZNF92, OR6B1, MAGED4B, KIF1C, MED25, KLHL10, ERAP1, SLC35G3, ZNF93, GMPS, CYP11A1, GABARAPL2, VPREB3, TMEM107, CLEC1B, UBXN8, XYLB, TSSK2, ELL2,
DEFB126, EMILIN3, DKKL1, HEATR9, ACTL6A, PALD1, CRYZL1, CPEB3, LTN1, IFT57, MTX2, UNC45A, DNAJB12, USP13, ENPP2, IL13RA2, LRRFIP2, ZFP28, KIF27, KLHL25, WNT2, HORMAD2, BPIFB2, TMEM127, SFMBT1,
MYOCD, LRRC69, GDAP1, PLAT, YTHDF3, SPOCD1, RFC4, H1-7, SCUBE3, FSCN1, MORF4L1, PALB2, PRPS2, CABS1, CNOT7, DDI1, SLTM, ROPN1L, GALNT15, RFPL4B, RNASE1, AACS, DHCR24, UAP1, PLAAT3,
ZFP69, SPPL2A, XRCC2, ZNF518B, CDK8, SLC16A1, CRACD, EXD1, MAGEA11, RTKN2, TRUB1, PTGDS, MS4A14, CXCR3, STRBP, CES2, RIPOR1, RXFP4, LRRC8B, TMEM132C, ECM2, CYB5R3, RUBCNL, CFAP70, PELO,
FITM2, STXBP3, WDR24, CFAP73, RAB3GAP1, RUNDC1, PLEKHB2, SFRP4, MED23, SPAG9, FLYWCH1, TBATA, PBX4, STRN4, SGO2, CCDC182, CEP70, HHIP, RBM26, EFNB3, H3-4, KIF26A, ZCCHC17, ZNF331, CCAR2,
ZNF100, PTPN3, VPS35L, TEX38, OPTN, B4GALT1, EPC2, KLF5, GOLGA6A, TCTN1, NRAS, BOD1L1, DPPA3, RNF17, SUN3, SLAMF1, TRAPPC8, ZNF107, RGSL1, CATSPER1, SEPSECS, XRN1, VPS51, CRY2, NUP43,
CNTN3, TAF5, LRIG3, CEP135, PCDHA8, ATE1, HSF5, MAP2K7, AUH, STRA6, KLRK1, HSFY2, ARMC3, ZIM3, HEY2, CHPT1, CFAP54, RGS7, CCDC127, ENPP6, ATG9B, DIS3, ZNF181, DPPA4, H2BW1,
ZCCHC8, MAGI1, DCAF6, OR8D2, SERPINH1, MELK, IFT88, CCDC9B, HTR7, SNX10, TULP2, ASPSCR1, RAPGEF1, ANKEF1, SLC25A2, HID1, MTM1, BRCA1, HELLS, UGGT2, CASP1, KMT5B, IL17RD, DPY19L1, RGS22,
TMEM132B, GTF2H3, SRSF1, CNTN4, SRPK3, MAP4K3, CCNL2, SDK2, DMRT2, EIF2D, ZNF785, LDHAL6B, RUNDC3A, SLC35A5, MCAT, SCML4, CEP95, ANKRD53, SPACA7, SMARCA5, ARFGAP2, PFN4, DEFB124, NPY1R, RNF168,
NANOS2, ICE2, AKR1C1, GASK1A, KIN, TRUB2, AGBL2, FANCB, HCFC2, EHMT1, PTPN12, PASD1, ATG4B, SPACA4, AKR1B15, EPC1, ELOA2, CATSPERG, JPT1, PIKFYVE, SULT4A1, TMEM266, THAP8, THOC7, BRDT,
FAM241B, DAZ4, EPB41L5, PON2, LRRC23, FAM217B, TMC2, TPP2, SRRT, EARS2, SMARCAL1, DDX20, THBS2, LRGUK, LRTM2, PARVG, MLF2, ZFX, HIBADH, RIMKLB, PACRG, FRK, RGL4, PNKD, CLEC12B,
GAL3ST4, DSG1, MPLKIP, RAB3GAP2, MYBBP1A, CACNA1H, ZNF302, MILR1, CCNB2, FBLIM1, CFAP119, PLSCR2, EDNRA, UIMC1, CLASP2, SLC12A4, FAM81B, SLC1A6, CCDC88A, ANKRD16, TMEM209, ZNF284, KLHL15, INPP4B, TTLL6,
BORCS7, METTL2B, DEK, FAM186B, FSHR, LRP12, HOOK2, KNTC1, KRTCAP2, CEBPZ, MMUT, ADCYAP1, TBC1D14, RALY, ISYNA1, PXT1, NAXD, SMG5, ZNF219, DYM, SMCHD1, ALKBH7, STMN1, ADAM11, TEX13B,
TPGS2, B3GLCT, DEPDC7, FBXL17, CD46, ARRDC4, CCDC81, ZNF839, PPP2R2C, EIF5AL1, LPAR3, CRISPLD2, SF3B6, DHX40, OVGP1, SLC38A12, LYAR, DIPK2A, OR5V1, UTP15, TPRX1, ZNF683, BCLAF1, ATP9B, PKD2L1,
BOD1L2, RNF125, ZBTB39, ZMYND12, MTFR2, ZBTB35, FGD4, RBAK-RBAKDN, RAB5C, TDRD10, CMTR1, HACE1, ARSK, DUSP28, KTN1, NR2C1, CYB5R1, KDM2B, EGLN2, MAP3K13, MAD1L1, OSCP1, MIS18BP1, MYO18B, CCDC117,
TUBE1, RBM10, PPP6R3, ZFYVE9, CNOT6L, TBX1, DEFB106B, PAOX, ZDHHC3, IL20, DEFB106A, ODAPH, TMEM220, CSMD3, TICAM1, RTCB, ANKIB1, KIF6, CMPK2, CCNP, ZNF275, FRMPD1, UBQLNL, STARD5, TEX13A,
PTRH2, GBP4, XRN2, C1QTNF6, UBE2R2, GADL1, MCM4, TIMM23, FAM53A, MOGS, INTS8, NEURL4, MEIS2, DMAC1, DCAF4L2, FBXO38, COPS7B, DHRS1, SLC2A14, CDY1B, AHCTF1, SASH3, EIF4ENIF1, CBY2, CFAP161,
LDLRAD3, RGPD1, DNAJC5G, SLC2A8, GLIPR1L1, SEPTIN11, KDM4B, P2RY14, AKAP4, TSPYL4, FER1L5, ZNF329, VASH2, TRIML1, IFT80, RARS2, MYLK, MED20, ENAH, SRSF5, CLEC2D, COQ9, PLA1A, SOSTDC1, SLC12A6,
LIN7B, THUMPD3, SPANXA1, DRC9, L3HYPDH, PNPLA6, CSE1L, TSEN15, VWA3B, DIAPH3, CYTIP, DIDO1, IGSF10, DSN1, CFAP251, COA6, CLTCL1, USP26, DGKD, SHISA2, DISP1, RFX5, TMPPE, OR51S1, TREX1,
SYCP2, CFAP52, GALC, UBAP1, CRYGN, TRIM42, ALDH3A2, WDR6, CASKIN2, SLC41A3, LRRC58, SMIM20, ZNF652, AHI1, NDRG3, DCAF13, RPP38, DRC4, KLK6, NAE1, ZNF599, B4GALNT2, TTLL4, ODF2, TUBG1,
CEP152, REG3G, CDC42EP3, NCAM1, RMI2, TWSG1, KDM4D, KIF9, HMX2, ZBTB21, SNAP23, TMTC1, EDC4, COL13A1, TTLL2, OSCAR, TIAM2, PTMA, FBXO4, CALHM6, KANSL1, DHX33, ST7L, TBC1D13, ACBD5,
RIGI, IMPACT, PRKAR2B, UBAP2, SEC31A, MOSMO, NDE1, PPM1E, EIF4B, ACSL4, HAUS6, ZNF160, TERB2, DCST2, ZSCAN2, SYCP2L, ZNF705B, TMEM163, LRRC37B, NID1, CA14, ZNF479, POPDC1, ZRANB3, LRRC34,
PARG, CDK10, GK2, MAGEB4, UBA5, IHH, OGFRL1, IQCF1, POLR1B, VEZT, HSPA14, SDC2, TNKS, MFSD2A, ICA1L, PTPRA, NT5DC1, TOM1L2, ANKRD28, COL6A5, DNAAF3, PRKAR1B, OR5B2, LLGL2, DKK2,
ANGEL1, MEIOC, COG5, EZH2, SHOC1, SMIM12, SPAG17, PDGFB, ACSBG1, GLIPR1L2, DENND2C, OR2AG1, MAN1A1, MAPKAPK2, RPS3, KDM2A, TC2N, KLF17, LRRC55, LRRCC1, LSMEM1, NAGLU, DPEP3, SEC14L1, ZKSCAN2,
CIRSR, RFWD3, OR8G1, H3-3B, DDX55, PABPC5, UBL3, BPNT2, TBC1D4, CFH, QTRT2, CIBAR1, LSM14A, AMBRA1, CIMIP2A, SPAM1, SH3RF2, DPYSL2, PMP2, FSIP2, REXO4, SPATA18, SH3D19, CACHD1, EID3,
R3HDM2, INPP4A, TRPV1, ADD1, DNAH10, MDN1, EIF2AK4, OR52I2, MIS18A, CLDN14, SANBR, SLC4A10, OR10A3, ADAM29, MTMR9, PRR7, RC3H1, VARS1, KCTD9, CHKA, CTSF, LYRM9, ADNP2, PRKAG1, ANKRD13B,
UBE4B, KNL1, TSPAN5, MUC19, CCDC70, PDK3, KIFC3, ASZ1, TSSK1B, SPATA31D3, OR1E1, MTCH1, NCSTN, KLC3, WASF2, B4GALNT3, RIBC1, EPHA10, FBXO31, MAGEH1, ALMS1, ADGRA2, USP7, BMP2K, SSNA1,
TOGARAM2, ZNF177, TSPYL5, SMURF1, ERC2, ASNS, RHOXF1, KALRN, MATK, RBM48, TSLP, VPS8, PKD1L3, SIRT5, JARID2, TKTL2, ULK2, SPOUT1, MBOAT1, CYLC1, MAP3K12, OR1K1, FMR1NB, NXN, OR10A4,
RSPH1, TAF11, CSTF2T, CEP120, BAG3, IFT56, SLC6A2, CCDC186, QSER1, PAPOLA, SERAC1, MAP4K5, ROPN1, UBE2D2, OR7D4, BOLL, UNC119, RBMY1D, ZNF501, CATSPER2, FLT3, AMMECR1L, LMF1, OR1J4, MRPL36,
TEX35, RFX2, ACR, WT1, ZNF565, LRRC9, ACSBG2, KDM1A, LARS2, CCDC191, OR4M2B, MFSD8, PIWIL4, PDSS2, SEC61A2, DCST1, SPPL2B, MAGEB6, TBK1, FAF1, RHEBL1, STK33, VSIG1, LIMS3, MAGEA1,
MOV10L1, CYB561, OTOG, LRP10, MCM8, TACC1, CHST9, ULK3, ZNF772, PPM1K, MARCHF8, ISG15, BBIP1, SETD9, STAT1, CENPI, NELFA, PTBP3, HAUS7, DDX53, RNASE11, PRL, BAZ1A, THOC6, RMND5A,
PKD2L2, GTF3C4, EGR2, SAMD9, MTFR1, DPP8, IZUMO2, CCDC91, NXF3, FER, ZNF709, TIMM8B, CFAP43, LZTFL1, CLU, RTN4, DHODH, RBSN, DYNC1LI2, RAB11FIP3, BDP1, MALT1, SPATA31F1, PRPF40B, SUGP1,
TFDP2, ATP1A4, TAF8, GOLT1A, PEX5, ZNF25, LCMT1, DNAJB13, LEMD1, RNF144B, ULBP3, PRKCSH, TLCD5, MTSS1, IDE, TMEM64, OR5H14, IRF2BP1, MUCL3, ERRFI1, HPS4, PRORP, IFT43, HVCN1, IGSF11,
SHISAL2A, TRIM27, SPATC1, COL23A1, SHFL, EQTN, RHOT1, AP2A2, PGRMC2, MAST2, RSPH3, SUPT16H, GALE, SECISBP2, PIGP, FAM187B, DDX3Y, PCDH20, LIMS4, KANSL3, SYNGAP1, CEP170, FAM184A, TKTL1, AP3M2,
LOXL4, DMAC2, FTHL17, ANO6, RBM19, PLCL2, AFF3, SZT2, MRTFA, DSG4, GPHN, PIH1D2, CEACAM19, GEMIN4, SUPT3H, CSNK1G2, XRRA1, WWP1, MTHFD1L, DHX32, NCOA2, CEP97, MTDH, SLC8A2, PIAS2,
AANAT, OR52D1, HSF2BP, DCXR, HIBCH, ZNF451, NRDC, SLC39A10, ASXL2, MEST, RAD17, TEX15, CADPS2, FASTK, CDC7, LIMS1, CTNNA2, OR13A1, CACUL1, GCC2, RAB6A, DALRD3, PHACTR4, PRKN, YWHAZ,
SHTN1, AFF2, VPS50, PDILT, SLC61A1, DGKH, SPANXA2, ZNF280C, ARHGAP5, TMEM97, ZNF480, IL1RAPL1, OR7C1, PRPF8, EBF1, WDR74, ZNF77, APOA1, ATP10A, RAG1, PGLYRP2, MED6, QRICH2, ANKLE2, MTMR2,
THRB, FAM9C, ATP8B3, ZNF225, FOXJ1, PTP4A1, MIURF, ARMCX4, PCNX4, RORA, JAKMIP3, MNS1, SLCO3A1, GXYLT1, LIPJ, ERMARD, NHERF2, BRAF, TMC5, ZNF555, RPL22L1, GPAA1, EYA4, MPC1L, ZBTB32,
KANSL1L, ARFIP2, GPC5, HCCS, TMEM42, MYB, CEP19, NOMO2, NAPSA, USP8, CDK2AP1, SERPINB9, CLPB, ROPN1B, SUSD3, PRKAR2A, PRMT5, WDR48, CFAP206, CEP85, USP34, UNC50, NT5C3B, OR10J5, RNASE12,
GDF7, OR4F6, TRAPPC11, NPNT, TMOD3, HSP90AB1, SLC16A10, SLF2, TRIM36, TMEM200B, SPATA4, PXDN, CHIC1, TP53TG3F, CEP290, CDK14, KCNE1, CARD16, TUBGCP3, ATG7, USP37, PPFIBP2, ESRRB, SMCP, POLR1G,
DENND4C, MCF2, OR6Q1, DCAF4, SPATA21, THBS1, EMC10, MACROD2, MAEL, TARDBP, SMC6, EXOC1, TDRD9, CCDC18, EDEM3, OR4C13, KPNB1, ARG2, APLP2, FAM220A, TBX21, SACK1H, STOML1, E2F7, DSTN,
FCHSD2, RBMY1J, WDR37, RHEB, LENG8, IDH2, KIF21A, KLHL13, RRP15, KCNIP1, ASB9, CNOT1, CST8, MAT2A, HSD11B1, REEP6, CEP164, ETNK2, ANKRD6, SGCE, GASK1B, GDPD5, PPP1R12C, RCAN3, PGAP4,
IFT74, CFAP53, MAGEA3, TRIM69, LDLRAD4, LIPE, TNRC6B, PDZD8, FEZF1, ALDH1A2, ZPBP2, TTC17, SIMC1, NPL, SLC66A3, ZNF571, CDKAL1, ELMO1, C1QTNF9B, TNFRSF8, PRSS38, ATP11B, TMEM63B, SLC25A24, PPP2R5C,
OXCT2, NEK2, TDRD12, IFT122, TLE4, NIBAN2, CDC14C, MAP1LC3B, HEATR4, SGSM2, POM121, ABT1, RAB2B, KSR2, MAP7D2, RNF133, PUF60, ARMH4, AGBL3, LRRC37A3, SLC45A4, PHTF2, CCDC39, PBK, PCID2,
DNAI4, DMRTC1B, ORC6, BRD2, DHX36, CIMAP3, CLCN3, ZBTB26, MDC1, RPL36A, GPS1, SPATA32, NBEA, BTBD9, SYNE2, CCDC87, HM13, FBXL5, UHRF1, AURKC, FBXL22, ZSCAN29, CCDC38, PLA2G6, NBPF3,
BLTP3B, CGGBP1, SLC41A2, TMEM239, ERG, ZNF8, RNF6, NPEPL1, NR2C2, ERI1, NUP58, NPFF, SERHL2, NUS1, IVNS1ABP, SLC25A30, ERFE, HS2ST1, NECAP2, AGFG1, MS4A6E, PPP3CC, PLEKHA1, MBD6, FBXL13,
CRISPLD1, ZNF541, EFCAB5, DENND2B, GRHPR, KATNBL1, ZNF596, OR4D5, NOXRED1, TEKT1, ZC2HC1C, CCNL1, THADA, GRM1, HARS1, ELP4, TXNDC2, TRIM60, OR2A5, CLN3, ANKRD7, SRRM1, TP53I11, SLC9B1, TSSK3,
ACTR1B, TMEM245, EPHX1, TRIM45, CDY1, TRMT1L, DENND1B, ADSS1, MUC4, PDXK, LHX9, RAD50, CREBRF, CIMAP1A, DNAH1, ZNF254, MAP10, VPS13A, SHOC2, EMG1, SCAF8, STAG3, ZNF736, HMGCL, PARP11,
TERB1, ARMC8, NUP35, ARHGAP11A, SKIDA1, JAG1, SLC36A3, TLCD3B, FOXD4L1, INTS1, CDIP1, IVD, CDY2A, PRPF6, HTR2A, PDP2, HOOK1, CFAP221, CHCHD4, MARCHF7, GPS2, SPATA31D1, SMOC2, LEF1, RGL2,
DYNC2H1, DNAI3, DAZAP1, RIC1, ABCB5, SLC24A4, EIF3L, CHFR, LIN7A, ATXN2L, PHF7, RNF38, CUL7, CMTM1, PPM1A, ELOVL5, ZNRF1, NAA60, GABPB1, KDM3A, CRCP, GLE1, PLK4, CAMSAP3, RPS6KC1,
CRY1, ZNF568, RSPH10B2, CCNI, LAMP5, PIM2, CEACAM21, ATIC, MINDY3, SMC1B, TENT5D, OGN, ZMPSTE24, SLC26A9, GMNN, SPATC1L, PHC3, TTI2, STPG1, OR2Z1, ATG9A, SPMIP10, DMRTB1, UGCG, NUP62,
PITPNB, MTG2, PKDREJ, ZNF324B, CCDC136, BBC3, CDC42BPA, EIF2B3, DNMT3A, PPM1N, ADCYAP1R1, MCMDC2, IL4R, PITPNA, ZDHHC4, LUZP4, FEZ2, MAMLD1, ULBP1, MINDY1, FARSB, EFHC2, SLC14A2, CLDND2, OR2T2,
NEMP2, GRID2, SF3B3, NUP214, ZNF10, ANLN, PCDHB7, MBNL1, ZNF679, CCDC178, KCTD12, MB21D2, P4HA3, DYRK4, SCAF4, ZNF512B, PTTG1, PPP2R5E, DYRK1B, PDE8A, GRB14, HMGB4, TMEM270, CTNND1, CFAP77,
RTEL1, PIGT, NKAP, ABCA8, PKMYT1, DYNC2LI1, DEFB128, CFAP263, TSC1, PIEZO2, CNOT3, LRIT1, ACSL6, GORAB, SUGP2, DLGAP3, PEDS1, TRMT44, DCAF4L1, CT83, ZNF384, PPP3CB, SCYL1, PLPPR5, LRPPRC,
PABIR2, SPZ1, SCNN1B, NHLRC3, PHLDB2, SAXO6, M1AP, SLC60A2, DYNLT2B, ADAM30, PLAAT2, VCPKMT, SAXO1, USP47, PEX11G, ECD, FECH, PIK3C3, PMFBP1, LDHC, NINL, NOXO1, SPATA31A3, PFKFB3, SPINK2,
TEX44, ZNF732, REP15, CHMP4B, TBC1D3G, MYO1D, MIER1, AKAP12, VAMP2, SIGLECL1, SUCLG2, MEX3B, PARPBP, MFSD6L, NSG1, MFN2, SERPINE2, NCOA1, APPBP2, MAP1S

Gene set: GONAD
